Organism: Bos taurus
Source: Gene Ontology annotations
Aspect: biological process
Evidence codes: IEA electronic annotation

Genes annotated directly (1):
- SLC39A7 (solute carrier family 39 member 7): involved in, IEA

Further genes annotated to more specific terms (18):
HMOX1, TMEM164, LOC281806, KCTD10, FTH1, ADGRG1, AIFM2, GPX4, PRKCB, PCK2, FOXA2, NFE2L2, SLC7A11, HDAC3, NQO1, DHCR7, ALDH7A1, KAT2B

GO term: regulation of ferroptosis
Any process that modulates the frequency, rate or extent of ferroptosis.
Identifier: GO:0110075
Parent terms: is a regulation of programmed cell death
Regulates: regulates ferroptosis
Child terms with annotated genes: negative regulation of ferroptosis (12); positive regulation of ferroptosis (6)
